Organism: Macaca mulatta
Source: Gene Ontology annotations
Aspect: biological process
Evidence codes: IBA biological aspect of ancestor

Genes annotated directly (3):
- FMR1 (Fragile X messenger ribonucleoprotein 1): involved in, IBA
- FXR2 (FMR1 autosomal homolog 2): involved in, IBA
- FXR1 (FMR1 autosomal homolog 1): involved in, IBA

GO term: regulation of translation at presynapse, modulating synaptic transmission
Any process that modulates synaptic transmission by regulating translation occurring at the presynapse.
Identifier: GO:0099577
Parent terms: is a presynaptic modulation of chemical synaptic transmission; is a regulation of translation at synapse, modulating synaptic transmission; is a regulation of translation at presynapse
